Organism: Rattus norvegicus
Source: Reactome, Enrichment Map gene sets
Note: members projected from human orthologs

Genes (30):
C1d, Dis3, Exosc1, Exosc10, Exosc2, Exosc3, Exosc4, Exosc5, Exosc6, Exosc7, Exosc8, Exosc9, Mphosph6, Mtrex, Ncbp1, Ncbp2, Pabpn1, Papolg, Rbm26, Rbm27, Rbm7, Srrt, Wdr82, Ythdc1, Ythdc2,
Zc3h18, Zc3h3, Zc3h4, Zcchc8, Zfc3h1

Pathway: Nuclear RNA decay
Identifier: 10187231
